Gene set: ATPase activity (GO:0016887)
Species: Drosophila melanogaster
Database: FlyEnrichr library GO Molecular Function 2018
Set type: genes annotated to a Gene Ontology molecular function

Genes (139):
CG3339, Hsp70Aa, jar, CG31275, Sdic2, sw, ATPsynepsilonL, Dhc98D, Klp31E, nod, CG10793, Rpt3, kl-5, Klp10A, Mlh1, CG5776, sun, Pex1, PolQ, CG14535, Dic61B, Hsc70-3, Lis-1, Rpt1, Dhc36C,
dom, Klp61F, sub, CCT3, Hsc70-2, ATPsynCF6, Sdic1, Dhc16F, Hsp70Ba, CG32318, btv, Rpt6, comt, Hsp70Ab, Dcr-2, Spg7, Rpt5, Myo28B1, CG13930, Khc-73, Klp67A, CG10834, Rpt4R, spas, CG31495,
smid, robl37BC, pav, Rpt4, Hsc70-5, kat-60L1, Dhc93AB, Sdic4, Khc, spn-F, ctp, Dnai2, Mi-2, zip, Dhc64C, Hsp70Bc, ncd, SdicC, Dhc62B, Pex6, Mhc, Dnah3, Klp3A, Dlc90F, Klp64D,
brm, Klp98A, CG14763, Ino80, Myo81F, CG15701, kl-3, Hsc70-4, robl, CG1354, Pms2, cmet, Cdlc2, SMC5, ATPsynCF6L, CG8520, sac, SMC2, rec, Trap1, XNP, Myo31DF, CG1571, neb, TER94,
CG10822, CG10839, CG34435, Kat60, kl-2, didum, Sdic3, Kif3C, Hsp68, cos, cana, Mhcl, Klp68D, CG10859, CG9313, CG17237, CG1598, CG8407, CG16837, Klp54D, ck, Rpt3R, Kif19A, Myo61F, Hsc70-1,
Nsf2, Hsp70Bb, Ns1, Fign, Torsin, Myo10A, CG13074, glu, unc-104, Hsp70Bbb, Rpt2, Dhc1, ninaC, Vps4
